Gene list: TG(20:3(5Z,8Z,11Z)/22:6(4Z,7Z,10Z,13Z,16Z,19Z)/18:4(6Z,9Z,12Z,15Z))
Species: Homo sapiens
Database: Harmonizome dataset HMDB Metabolites of Enzymes
Link: http://www.hmdb.ca/metabolites/HMDB51385
Set type: metabolite
Association: protein-metabolite associations by manual literature curation
Measurement: association by literature curation

Genes (34):
- APOA1 (apolipoprotein A1)
- APOA4 (apolipoprotein A4)
- APOA5 (apolipoprotein A5)
- APOB (apolipoprotein B)
- APOC3 (apolipoprotein C3)
- APOE (apolipoprotein E)
- CD36 (CD36 molecule (CD36 blood group))
- CEL (carboxyl ester lipase)
- CES1 (carboxylesterase 1)
- CETP (cholesteryl ester transfer protein)
- CPT1A (carnitine palmitoyltransferase 1A)
- CPT1B (carnitine palmitoyltransferase 1B)
- CPT2 (carnitine palmitoyltransferase 2)
- DGAT1 (diacylglycerol O-acyltransferase 1)
- DGAT2 (diacylglycerol O-acyltransferase 2)
- LIPA (lipase A, lysosomal acid type)
- LIPC (lipase C, hepatic type)
- LIPE (lipase E, hormone sensitive type)
- LIPF (lipase F, gastric type)
- LIPG (lipase G, endothelial type)
- LPL (lipoprotein lipase)
- MGLL (monoglyceride lipase)
- MOGAT1 (monoacylglycerol O-acyltransferase 1)
- MOGAT2 (monoacylglycerol O-acyltransferase 2)
- MOGAT3 (monoacylglycerol O-acyltransferase 3)
- MTTP (microsomal triglyceride transfer protein)
- P4HB (prolyl 4-hydroxylase subunit beta)
- PLB1 (phospholipase B1)
- PNLIP (pancreatic lipase)
- PNLIPRP1 (pancreatic lipase related protein 1)
- PNLIPRP2 (pancreatic lipase related protein 2 (gene/pseudogene))
- PNPLA3 (patatin like domain 3, 1-acylglycerol-3-phosphate O-acyltransferase)
- PNPLA4 (patatin like domain 4, phospholipase and triacylglycerol lipase)
- SLC27A1 (solute carrier family 27 member 1)
